Organism: Homo sapiens
Source: miEAA, NPInter precursor

microRNAs (3):
hsa-mir-148a, hsa-mir-148b, hsa-mir-99b

microRNA set: AC004041.2
